Compound: FENOLDOPAM MESYLATE
Species: Homo sapiens
Database: DSigDB
Evidence: text mining of abstracts

Genes named with it (1):
- HMOX1 (heme oxygenase 1): PMID 21076374, 23498787, 23498787, 23425954, 23425954, 23425954
